Organism: Mus musculus
Source: Mouse Genome Informatics, Mammalian Phenotype annotations of single-gene genotypes

Genes whose perturbation gives this phenotype (1):
- Ptpn2 (protein tyrosine phosphatase, non-receptor type 2): Ptpn2<tm1Mtr>/Ptpn2<tm1Mtr> PMID:22590589

Further genes annotated to more specific terms (2):
Dmp1, Duox2

Phenotype: abnormal ossification involved in bone maturation
anomaly in the formation of bone or of a bony substance, or the conversion of fibrous tissue or of cartilage into bone, involved in the progression of the developing skeleton from its formation to its mature state
Identifier: MP:0011722
Synonyms: abnormal ossification involved in skeletal development
Parent terms: is a abnormal bone ossification; is a abnormal skeletal maturation
Child terms with annotated genes: abnormal bone mineralization involved in bone maturation (2)
